Organism: Homo sapiens
Source: ChEA3 tissue library, lung
Content: genes co-expressed with the factor in samples of this tissue

Co-expressed genes (300):
ZNF8, SFXN2, AGO3, ZNF621, ZNF562, ZNF445, HEMK1, GK5, ZBTB37, ZNF891, MPV17L, PEX26, YIPF4, FBXL20, ZNF37A, UBN2, POLR2J3, ZNF814, MDM4, TRIM73, RAD51D, SFT2D2, SLC35E3, LRIG2, ZNF765,
HINFP, RPAP2, NOPCHAP1, ZNF506, FRK, XPNPEP3, INTU, NRDE2, ZNF280D, SHPRH, ZNF793, ZNF264, ZNF713, CATSPER2, CCDC144BP, SLC60A2, MAPKAPK5, LINC02210, NBPF9, ZNF382, HERC2P9, REV3L, ZNF556, RPS6KA5, NEDD4,
SZT2, ATP9B, FAM241A, ZNF37BP, C2CD3, ZNF667, FSIP2, IRGQ, C15orf40, CSPG4P12, PCNX4, CCDC144A, MMS22L, PUS7L, ZNF674, WDPCP, FTO, SCAND2P, LCLAT1, ATXN3, SMAD2, OPHN1, ACOT11, KPNA5, CROCCP3,
TYRO3, ODF2L, ADAM32, VPS13B, DOCK7, MBD5, MCF2L2, MIPOL1, RBM28, KIAA1328, ZNF788P, SULT1B1, ZNF844, ABRAXAS1, CACNG8, ZFP14, SPATA6L, FAM227A, CA5A, CLN5, TAF8, ZNF26, FAM228B, ZNF780A, ORC4,
NIBAN3, ZNF850, KCNB1, ERVW-1, GSTO2, ASTN2, ZNF234, TMEM45A, CNKSR3, SBF2, MORC4, ADAMTSL3, VPS53, TBC1D8B, BLOC1S6, CFAP54, CCDC30, TIGD1, CYB5R5, NANOG, TMEM212, METTL21A, METTL8, ZNF124, CCDC122,
CYP3A5, GPATCH2L, ACSF3, HELB, DNAJC10, PPIP5K2, CYSLTR1, LRCH3, PLEKHA5, ZNF383, ZNF493, CCDC125, TOR1AIP2, DNM1P51, MYLK3, FAM221A, AAK1, GOLGA8R, MTO1, WTIP, B4GALNT2, TYW5, GPR137C, GFOD2, GTF2IP20,
SPDYE16, CYP27C1, PCDHA4, EHMT1, ZNF519, ZSCAN30, CFAP69, INO80C, LARGE1, ARID1B, FRRS1L, KCNC4, RP11-307A17.2, ZNF665, C3orf70, BMS1P1, SCAI, SHISA9, ASPA, RILPL1, SCART1, PKD1L2, ADCY2, ABCC9, SRGAP1,
TRPM7, RASEF, ZNF471, LYRM7, ZKSCAN3, TBCK, AL136097.1, ICE2, MAB21L3, MTRFR, POU5F2, SMG1P7, ASB3, RGMA, PEAK1, ZNF480, TCF23, EFCAB12, CHST6, ATXN2, KIF6, TBC1D32, NPIPB4, ZC3H11D, GABPB2,
SLC1A6, C4orf36, HNRNPA1P54, ZNF431, LRRC57, SRD5A1, ARIH1, UNC80, HERC2P5, DDHD1, HERC2P8, TUT4, MTPAP, TMEM182, MRPS17P1, ZNF670-ZNF695, NAALADL2, ATP6V0A2, ZNF829, FGF13, PFN1P2, PGM5P2, PDE12, CHST12, RP11-9J18.1,
ZNF426, SCD5, EYS, SLC22A20P, AP3B2, ARL17B, USP8, TCEANC2, RP11-192H23.4, RP11-646I6.3, GTF2H2, L2HGDH, FBXO15, NEGR1, CEP43, AVL9, STK33, ZNF273, SLC27A1, BCAS3, ZNF7, SERPINA10, CA5B, TTL, SPTLC3,
TMEM192, AL023806.1, HERC4, PCSK7, SLC38A9, ZNF780B, NPHP3, SLC15A1, SMG1, BBS5, PIK3C3, ALG11, NFX1, TCTN1, AP1M1, GPALPP1, MYORG, CYP46A1, GOSR1, RP11-10O17.1, NXNL2, CFAP92, STK3, TTC34, ZNF623,
SHC4, DPY19L2P2, ZBTB8B, BMPR1A, HSD17B2, ZDHHC15, PDE6A, PIAS2, CTD-2554C21.2, EPB41L4A, INPP5B, CRYBB2P1, SACK1F, HTN1, MGA, USP32P1, MGAT4C, ATP10B, NMNAT1, CATSPERG, PPP5D1P, C4BPB, TMEM266, LIPG, GADL1

Transcription factor: ZNF587 (zinc finger protein 587)
